pyrimidine ribonucleoside monophosphate metabolic process
Mus musculus, Gene Ontology annotations

The chemical reactions and pathways involving pyrimidine ribonucleoside monophosphate, a compound consisting of a pyrimidine base linked to a ribose sugar esterified with phosphate on the sugar.

Identifier: GO:0009173
Synonyms: pyrimidine ribonucleoside monophosphate metabolism
Parent terms: is a pyrimidine nucleoside monophosphate metabolic process
Child terms with annotated genes: pyrimidine ribonucleoside monophosphate biosynthetic process (11); pyrimidine ribonucleoside monophosphate catabolic process (9); CMP metabolic process (11); TMP metabolic process (3); UMP metabolic process (16)
Aspect: biological process
Evidence codes: IEA electronic annotation

Genes annotated directly (1):
- Cda (cytidine deaminase): involved in, IEA

Further genes annotated to more specific terms (16):
- Nt5c (5',3'-nucleotidase, cytosolic)
- Upp2 (uridine phosphorylase 2)
- Uck1 (uridine-cytidine kinase 1)
- Cad (carbamoyl-phosphate synthetase 2, aspartate transcarbamylase, and dihydroorotase)
- Dpyd (dihydropyrimidine dehydrogenase)
- Uckl1 (uridine-cytidine kinase 1-like 1)
- Dpys (dihydropyrimidinase)
- Upp1 (uridine phosphorylase 1)
- Umps (uridine monophosphate synthetase)
- Upb1 (ureidopropionase, beta)
- Uprt (uracil phosphoribosyltransferase)
- Dck (deoxycytidine kinase)
- Uck2 (uridine-cytidine kinase 2)
- Nt5c3 (5'-nucleotidase, cytosolic III)
- Nt5m (5',3'-nucleotidase, mitochondrial)
- Dhodh (dihydroorotate dehydrogenase)
